Organism: Mus musculus
Source: miEAA, miRWalk GO mature

microRNAs (7):
- mmu-let-7b-5p
- mmu-miR-181a-5p
- mmu-miR-26a-5p
- mmu-miR-297a-5p
- mmu-miR-340-5p
- mmu-miR-425-5p
- mmu-miR-7b-5p

microRNA set: GO0008484 sulfuric ester hydrolase activity
